# ulnar-mammary syndrome

Organism: Homo sapiens
Source: GenCC gene-disease validity submissions

Genes (1):
- TBX3 (T-box transcription factor 3): strong (autosomal dominant, Labcorp Genetics (formerly Invitae)) PMID:9207801 PMID:10330342; supportive (autosomal dominant, Orphanet) PMID:10330342 PMID:12668170; strong (autosomal dominant, PanelApp Australia) PMID:9207801 PMID:19938096; definitive (autosomal dominant, G2P) PMID:9207801 PMID:12116211; 1 more

Identifier: MONDO:0008411
